Transcription factor: BARX1 (BARX homeobox 1)
Species: Homo sapiens
Database: ChEA3 tissue library, cervix
Content: genes co-expressed with the factor in samples of this tissue

Co-expressed genes (300):
EFNA2, RP11-80H5.5, HEY2, RTN4RL2, ATP6V0C, AC112497.1, OTX1, SOX18, NICOL1, CBFA2T3, TLX3, LRRC26, MMP15, CPLX1, RTN4R, KLF18, RPRM, MIF, EMC6, ZNF296, GADD45GIP1, NKX2-8, MLF2, AC003006.7, SPATC1L,
NKX2-1, AMHR2, SNCG, MRPL4, DLX3, AC006011.4, ORAI1, RPL36, CTXN1, GFY, CALY, LYPD3, NR1H2, PVRIG2P, ATN1, CCDC124, RTN4RL1, MRPS34, CTU1, RP11-342M3.2, NME4, CLPP, FOXO6, PEMT, MRPL41,
SLC25A6, AL034550.1, FAM78A, DRD4, MNX1, RTL8A, CCNO, DDX54, CH507-9B2.2, ITPKA, WBP2, NDUFB10, HPD, TESC, ALKBH7, RAB5C, CACNG3, HOXC13, ZNF579, ISL2, KRTAP5-1, GPX4, LTBR, ABCC11, CAMK2N2,
GDPD3, FAM174C, NR2F6, CBX8, LMAN2, ZNF777, RP1-4G17.5, TMEM92, ZNRF2P1, ZNF385A, PLPPR2, AC129492.1, NHLH1, FAM171A2, KRT83, C6orf136, MEF2B, S1PR5, DLX4, TRIM6-TRIM34, TMEM160, CTD-2410N18.5, RNF126, SGCA, CCDC116,
RP5-1061H20.3, HMG20B, LRFN1, CYCSP6, DNMT3L, C1QL1, AKT1S1, P2RY11, PIERCE1, B4GALT3, MRPL34, DOK4, DMTN, GJD3, FBXL16, RP5-862P8.3, GRIN2D, LAGE3, IDH3G, ARL8A, AC009065.1, USP2, NRGN, RNASEK, AC009299.5,
TUFM, SSTR5, CYB5R3, C19orf53, DHRSX, METTL26, ATP5F1D, PPP1R14D, IQSEC2, TTC9B, RTL8C, INO80B, CFL1P5, CXXC1, TSR3, GET3, PRRX2, REEP6, SAP25, ALG3, RPS11, CHCHD6, COX5B, SDF2L1, CHCHD10,
ADAMTSL5, TEAD4, FCHO1, TRIR, VKORC1, TLE5, RRAS, RP1-169K13.3, PEX14, ZNF628, UBQLN4P1, CTC-554D6.1, RPS15, UBE2M, SHD, POLRMTP1, SBK2, DPM3, GRINA, RP11-474G23.1, PLK1, ATP5MF-PTCD1, CAMSAP3, CBX4, RAB11B,
CCDC166, CARM1, POMGNT2, ARHGDIA, RPS16, RP11-540D14.8, DDX41, RAB40C, CSAG4, RP11-697E2.7, RP11-831H9.11, CCDC102A, SRIP3, RP1-179P9.3, FAM131C, LHPP, MAP1S, RP11-352E6.2, CDC34, FKBP8, OAF, RP11-425L10.1, SLC25A22, CHERP, PRR7,
STBD1, RP13-128O4.3, CLDND2, MPV17L2, RHOV, RHOT1P3, TESK1, INPP5J, TICAM1, SYCE3, BPIFB4, CTD-2587H24.4, DDA1, RP11-174O3.1, PFDN6, TRAP1, MAP2K7, BTN1A1, SYNGR3, POLR2L, PFN1, PIK3R2, MBD6, PRICKLE3, RPLP2P1,
ZC3H18, EFNA3, SOX12, IGSF8, CDR2L, P2RX6P, PAK4, CCDC107, CCER2, ECH1, CTB-162E12.1, MRPS12, BBLN, GSTA3, HSPBP1, TMUB1, CCDC169-SOHLH2, ZNF653, CSAG1, ANO8, ST20-MTHFS, ADM5, GSK3A, RPL19, RBMXL2,
MRPL23, MRPL12, HRCT1, GALR2, ZG16B, ETV2, AC068134.10, SYT7, SAMD10, FOXA1, RNF44, MED25, DNMT3B, MAPK4, PDXP, FGD1, AMH, TFPT, NKD2, ENTREP3, CCNP, MON1A, SPDYC, WBP1LP2, PRTN3,
GATA5, YJU2, URGCP-MRPS24, SLC39A3, CTD-2008P7.6, IRX3, ELANE, RAD23A, FSCN1, BORCS6, AC005077.14, SETD1A, PDE6G, DUSP9, NXPH4, FGFRL1, MKRN4P, LLNLR-304A6.2, DNAAF3, ABCD1, JOSD2, CTD-2134P3.2, RP11-550C4.4, RP11-736N17.11, RP11-571M6.15
